Organism: Homo sapiens
Source: Harmonizome dataset DisGeNET Gene-Disease Associations
Set type: disease
Association: gene-disease associations curated from genetic association studies
Measurement: genetic association by data aggregation from genome-wide association and other genetic association studies

Genes (14):
BRAF, CFH, COX8A, F11, F12, F5, GRK6, KNG1, MAP2K1, MGAT2, PGAP1, PLG, PTPN11, VWF

Set: Factor Xii Deficiency
OMIM mapping confirmed by DO. [SN]. (Human Disease Ontology, DOID_2231)
Link: https://www.disgenet.org/browser/0/1/0/C0015526
